Disease: Fuchs' endothelial dystrophy
Species: Saccharomyces cerevisiae S288C
Database: Alliance of Genome Resources disease annotations
Description: A corneal dystrophy characterized by accumulation of focal outgrowths (guttae) and thickening of Descemet's membrane, leading to corneal edema and loss of vision.
Identifier: DOID:11555
Synonyms: FCED; Fuch's endothelial dystrophy; Fuch endothelial dystrophy; Fuchs atrophy; Fuchs corneal dystrophy; Fuchs dystrophy
Parent terms: is a corneal endothelial dystrophy
Evidence codes: IEA electronic annotation

Associated genes (1):
- BOR1 (Bor1p): implicated via orthology, IEA based on SLC4A11 (Hsa)
